Organism: Sus scrofa
Source: Gene Ontology annotations
Aspect: biological process
Evidence codes: IEA electronic annotation

Genes annotated directly: involved in, IEA (5):
- PNP
- UPP2 (uridine phosphorylase 2)
- DNPH1 (2'-deoxynucleoside 5'-phosphate N-hydrolase 1)
- UPP1 (uridine phosphorylase 1)
- MTAP (methylthioadenosine phosphorylase)

Further genes annotated to more specific terms (29):
- AHCY (adenosylhomocysteinase)
- ADA (adenosine deaminase)
- URAD (ureidoimidazoline (2-oxo-4-hydroxy-4-carboxy-5-) decarboxylase)
- XDH (xanthine dehydrogenase)
- CDA (cytidine deaminase)
- ENPP4 (ectonucleotide pyrophosphatase/phosphodiesterase 4)
- PRTFDC1 (phosphoribosyl transferase domain containing 1)
- ADA2 (adenosine deaminase 2)
- MACROD1 (mono-ADP ribosylhydrolase 1)
- ADI1 (acireductone dioxygenase 1)
- QNG1 (Q-nucleotide N-glycosylase 1)
- OARD1 (O-acyl-ADP-ribose deacylase 1)
- PGM2 (phosphoglucomutase 2)
- DGUOK (deoxyguanosine kinase)
- NT5C1A (5'-nucleotidase, cytosolic IA)
- NT5C1B (5'-nucleotidase, cytosolic IB)
- MACROD2 (mono-ADP ribosylhydrolase 2)
- MAPDA (N6-Methyl-AMP deaminase)
- DERA (deoxyribose-phosphate aldolase)
- DCTD (dCMP deaminase)
- GDA (guanine deaminase)
- HPRT1 (hypoxanthine phosphoribosyltransferase 1)
- DTYMK (deoxythymidylate kinase)
- APIP (APAF1 interacting protein)
- ENOPH1 (enolase-phosphatase 1)
- ACP3 (acid phosphatase 3)
- TK1 (thymidine kinase 1)
- MRI1 (methylthioribose-1-phosphate isomerase 1)
- ADK (adenosine kinase)

GO term: nucleoside metabolic process
The chemical reactions and pathways involving a nucleoside, a nucleobase linked to either beta-D-ribofuranose (a ribonucleoside) or 2-deoxy-beta-D-ribofuranose, (a deoxyribonucleoside), e.g. adenosine, guanosine, inosine, cytidine, uridine and deoxyadenosine, deoxyguanosine, deoxycytidine and thymidine (= deoxythymidine).
Identifier: GO:0009116
Synonyms: nucleoside metabolism
Parent terms: is a nucleobase-containing small molecule metabolic process; is a carbohydrate derivative metabolic process
Child terms with annotated genes: pyrimidine nucleoside metabolic process (5); ribonucleoside metabolic process (22); 2'-deoxyribonucleoside metabolic process (7); nucleoside biosynthetic process (12); nucleoside catabolic process (11); purine nucleoside metabolic process (24)
